microRNA set: Activation of Matrix Metalloproteinases
Species: Homo sapiens
Database: miEAA, miRPathDB Reactome mature

microRNAs (9):
- hsa-miR-203a-5p
- hsa-miR-451a
- hsa-miR-302a-5p
- hsa-miR-143-3p
- hsa-miR-8059
- hsa-miR-29b-3p
- hsa-miR-29c-3p
- hsa-miR-4471
- hsa-miR-133b
